SERTAD2
Homo sapiens, miEAA, NPInter mature

microRNAs (54):
hsa-miR-10a-3p, hsa-miR-10b-3p, hsa-miR-1246, hsa-miR-1276, hsa-miR-130a-3p, hsa-miR-130b-3p, hsa-miR-142-3p, hsa-miR-15b-3p, hsa-miR-181a-3p, hsa-miR-181c-3p, hsa-miR-205-5p, hsa-miR-218-1-3p, hsa-miR-218-2-3p, hsa-miR-301a-3p, hsa-miR-301b-3p, hsa-miR-3121-3p, hsa-miR-3163, hsa-miR-32-3p, hsa-miR-323a-3p, hsa-miR-337-3p, hsa-miR-338-3p, hsa-miR-362-3p, hsa-miR-4260, hsa-miR-4272, hsa-miR-4295,
hsa-miR-4320, hsa-miR-452-3p, hsa-miR-454-3p, hsa-miR-466, hsa-miR-500a-3p, hsa-miR-500b-5p, hsa-miR-509-3-5p, hsa-miR-509-3p, hsa-miR-516a-3p, hsa-miR-519a-3p, hsa-miR-519b-3p, hsa-miR-519c-3p, hsa-miR-526b-3p, hsa-miR-545-3p, hsa-miR-548a-3p, hsa-miR-548e-3p, hsa-miR-548f-3p, hsa-miR-548k, hsa-miR-548n, hsa-miR-548t-5p, hsa-miR-550a-5p, hsa-miR-576-3p, hsa-miR-607, hsa-miR-618, hsa-miR-624-3p,
hsa-miR-640, hsa-miR-767-3p, hsa-miR-891b, hsa-miR-92a-1-5p
